microRNA set: anchored component of presynaptic membrane
Species: Homo sapiens
Database: miEAA, miRPathDB GO Cellular component mature

microRNAs (2):
- hsa-miR-3613-5p
- hsa-miR-2054
